VB6(WBbt:0004633)
Caenorhabditis elegans, WormEnrichr library Anatomic Associations WormBase 2018

Set type: genes associated with an anatomical structure

Genes (10):
- del-1 (Amiloride-sensitive sodium channel subunit alpha;Degenerin del-1)
- dbl-1 (Protein dbl-1)
- ace-2 (Carboxylic ester hydrolase)
- unc-6 (Netrin unc-6)
- pag-3 (Zinc finger protein GFI1 homolog pag-3)
- cfi-1 (AT-rich interactive domain-containing protein cfi-1)
- bnc-1 (Basonuclin zinc finger protein homolog)
- unc-17 (Vesicular acetylcholine transporter unc-17)
- cho-1 (High-affinity choline transporter 1)
- ceh-12 (Homeobox domain-containing protein;Homeobox protein ceh-12)
